GO term: negative regulation of ubiquitin protein ligase activity
Species: Homo sapiens
Database: Gene Ontology annotations
Description: Any process that stops, prevents or reduces the frequency, rate or extent of ubiquitin protein ligase activity.
Identifier: GO:1904667
Synonyms: down regulation of protein ubiquitination activity; down regulation of ubiquitin ligase activity; down regulation of ubiquitin protein ligase activity; down-regulation of protein ubiquitination activity; down-regulation of ubiquitin ligase activity; down-regulation of ubiquitin protein ligase activity
Parent terms: is a negative regulation of ubiquitin-protein transferase activity; is a regulation of ubiquitin protein ligase activity
Aspect: biological process
Evidence codes: IDA direct assay; IMP mutant phenotype

Genes annotated directly (4):
- MAD2L1 (mitotic arrest deficient 2 like 1): involved in, IDA PMID:11459825
- MAD2L2 (mitotic arrest deficient 2 like 2): involved in, IDA PMID:11459826
- FBXO5 (F-box protein 5): involved in, IDA (happens during mitotic cell cycle) PMID:11988738; IDA (happens during mitotic cell cycle) PMID:16921029; IMP PMID:23708605; IMP PMID:29875408
- USP44 (ubiquitin specific peptidase 44): involved in, IMP PMID:17443180
